microRNA set: lactate metabolic process
Species: Mus musculus
Database: miEAA, miRPathDB GO Biological process mature

microRNAs (1):
mmu-miR-16-5p
